# Transitional B cell, Blood

Organism: Homo sapiens
Source: CellMarker 2.0
Tissue: Blood
Condition: normal

Marker genes (6):
- IgD: experiment (PMID 30962246)
- MS4A1 (membrane spanning 4-domains A1): reported as CD20; experiment (PMID 30962246)
- CD38 (CD38 molecule): experiment (PMID 28929596, 30962246, 31543876, 33679693, 35185925, 35386690)
- CD19 (CD19 molecule): experiment (PMID 35185925, 35386690)
- CD5 (CD5 molecule): experiment (PMID 33679693)
- CD24 (CD24 molecule): experiment (PMID 28929596, 30962246, 31543876, 33679693, 35185925, 35386690)

Cell Ontology: CL:0000818
Papers: Hypogammaglobulinemia in children: a warning sign to look deeply?. APMIS : acta pathologica, microbiologica, et immunologica Scandinavica 2017 (PMID 28929596) | Longitudinal profiling of human blood transcriptome in healthy and lupus pregnancy. The Journal of experimental medicine 2019 (PMID 30962246) | A Computational Pipeline for the Diagnosis of CVID Patients. Frontiers in immunology 2019 (PMID 31543876) | Dissection of the Pre-Germinal Center B-Cell Maturation Pathway in Common Variable Immunodeficiency Based on Standardized Flow Cytometric EuroFlow Tools. Frontiers in immunology 2021 (PMID 33679693) | High Interferon Signature Leads to Increased STAT1/3/5 Phosphorylation in PBMCs From SLE Patients by Single Cell Mass Cytometry. Frontiers in immunology 2022 (PMID 35185925) | Baseline Inflammatory Status Reveals Dichotomic Immune Mechanisms Involved In Primary-Progressive Multiple Sclerosis Pathology. Frontiers in immunology 2022 (PMID 35386690)
